DAP3
Homo sapiens, Enrichr library BioPlex 2017

Set type: proteins that physically interact with the named protein or belong to its complex
Resource: http://bioplex.hms.harvard.edu/

Genes (30):
AURKAIP1, BHLHA15, CCDC59, E4F1, FGF8, HNRNPA1, MRPS10, MRPS11, MRPS15, MRPS27, MRPS31, MRPS34, MRPS35, MRPS5, NOP53, PNMA6A, RPL6, RRS1, SNRNP70, TRA2A, TRMT10B, U2AF2, WDFY2, ZBTB48, ZC3H3,
ZNF133, ZNF324B, ZNF331, ZNF408, ZNF707
